Set: TG(18:1(11Z)/18:2(9Z,12Z)/20:3n6)
Species: Homo sapiens
Database: Harmonizome dataset HMDB Metabolites of Enzymes
Link: http://www.hmdb.ca/metabolites/HMDB49396
Set type: metabolite
Association: protein-metabolite associations by manual literature curation
Measurement: association by literature curation

Genes (34):
APOA1, APOA4, APOA5, APOB, APOC3, APOE, CD36, CEL, CES1, CETP, CPT1A, CPT1B, CPT2, DGAT1, DGAT2, LIPA, LIPC, LIPE, LIPF, LIPG, LPL, MGLL, MOGAT1, MOGAT2, MOGAT3,
MTTP, P4HB, PLB1, PNLIP, PNLIPRP1, PNLIPRP2, PNPLA3, PNPLA4, SLC27A1
